Organism: Danio rerio
Source: Alliance of Genome Resources disease annotations
Evidence codes: IEA electronic annotation

Associated genes (8):
- mhc2dgb (major histocompatibility complex class II DGB gene): implicated via orthology, IEA based on HLA-DQB1 (Hsa), HLA-DRB1 (Hsa)
- mhc2dcb (major histocompatibility complex class II DCB gene): implicated via orthology, IEA based on HLA-DQB1 (Hsa), HLA-DRB1 (Hsa)
- mhc2dbb (major histocompatibility complex class II DBB gene): implicated via orthology, IEA based on HLA-DQB1 (Hsa), HLA-DRB1 (Hsa)
- mhc2d8.45b1 (major histocompatibility complex class II d8.45b1): implicated via orthology, IEA based on HLA-DQB1 (Hsa), HLA-DRB1 (Hsa)
- clec16a (C-type lectin domain containing 16A): implicated via orthology, IEA based on CLEC16A (Hsa)
- ptpn22 (protein tyrosine phosphatase non-receptor type 22): implicated via orthology, IEA based on PTPN22 (Hsa)
- ciita (class II, major histocompatibility complex, transactivator): implicated via orthology, IEA based on CIITA (Hsa)
- mhc2dab (major histocompatibility complex class II DAB gene): implicated via orthology, IEA based on HLA-DQB1 (Hsa), HLA-DRB1 (Hsa)

Disease: Addison's disease
An adrenal cortical hypofunction that is characterized by insufficient steroid hormone production by the adrenal glands.
Identifier: DOID:13774
Synonyms: Addison disease; Addison disease, chronic adrenal insufficiency; Addisons disease; adrenal aplasia; adrenal hypoplasia; familial hypoadrenocorticism
Parent terms: is a adrenal cortical hypofunction; is a autoimmune disease; is a Adrenal Insufficiency
